Compound: chlorthalidone
Species: Homo sapiens
Database: DSigDB
Evidence: text mining of abstracts

Genes named with it (1):
- ACE (angiotensin I converting enzyme): PMID 22661332, 22953322, 22042809, 24216391, 21896143, 21962309
